Transcription factor: GATA6 (GATA binding protein 6) (part 4 of 4)
Species: Homo sapiens
Database: UniBind robust binding sites
Method: ChIP-seq peaks with a well-placed motif match, within 1000 bases of a transcription start site; from most of the collection's experiments

Genes with a site, most supported first, continued:
MBTD1, LINC02071, AC005823.1, RN7SKP14, TOM1L1, TMEM100, ENSG00000261882, SCPEP1, AC015845.2, ENSG00000285930, MKS1, LPO, LOC105371841, HSF5, TRIM37, LOC124904039, PTRH2, MIR21, PPM1D, ENSG00000289926, TBX4, LIMD2, ENSG00000279369, ENSG00000265031, SMURF2,
ENSG00000270714, ARHGAP27P1-BPTFP1-KPNA2P3, AMZ2P1, ENSG00000284242, CACNG5, KPNA2, WIPI1, ENSG00000230258, ENSG00000289371, SOX9-AS1, ENSG00000288605, AC125421.2, GPRC5C, CD300E, FDXR, CDR2L, ENSG00000270993, ARMC7, TSEN54, ERLN, SAP30BP-AS1, H3-3B, UNK, MIR4738, ACOX1,
TEN1, TEN1-CDK3, RNU6-24P, PRPSAP1, SNHG16, AC015802.4, AC015802.1, LOC122455342, ST6GALNAC2, MXRA7, AC005837.4, AC016168.1, LOC105371899, ENSG00000280122, C1QTNF1, RBFOX3, ENSG00000289689, ENSG00000279259, CARD14, RPTOR, ENSG00000289764, TMEM105, CCDC57, AC132872.2, AP000915.1,
ENSG00000176912, ENSG00000264179, AP002478.2, DLGAP1-AS3, DLGAP1, AKAIN1, ENSG00000285575, LOC100422274, EPB41L3, LINC01387, ARHGAP28, SCML2P1, LINC00668, LOC124900409, AP001531.1, TWSG1, TWSG1-DT, AP001033.3, ENSG00000264644, PIGPP4, AP005271.1, AP006219.3, LINC01254, MIR7153, AP001120.5,
CHMP1B, GNAL, AP005137.2, ROCK1, ENSG00000265758, UBE2CP2, RPL23AP77, ENSG00000264345, ENSG00000188985, AQP4-AS1, PCAT18, DSC3, DSC2, ENSG00000265888, ENSG00000263450, ASXL3, ENSG00000267642, RPL7AP67, SLC39A6, ENSG00000288917, AC055840.1, FHOD3, ENSG00000267716, ENSG00000267097, AC091151.5,
ENSG00000267587, HDHD2, MIR4527HG, RNA5SP456, LIPG, AC091044.1, RPLP0P11, RPL17P46, RNU1-46P, LINC01630, LINC01919, POLI, ENSG00000277324, CCDC68, WDR7-OT1, MIR3591, MIR122, TNFRSF11A, BCL2, LINC01538, AC026585.1, CD226, AC090125.1, AC009704.2, LINC01893,
ZNF236, ZNF236-DT, ENSG00000267628, CTDP1, CTDP1-DT, ENSG00000267751, TMEM259, RNU6-2, ENSG00000267736, CIRBP, CIRBP-AS1, RN7SL121P, ZNF555, ENSG00000279452, ZBTB7A, STAP2, MPND, TINCR, SAFB2, SAFB, RPL36, GTF2F1, ENSG00000214347, MIR6790, INSR,
STXBP2, EVI5L, MAP2K7, AC010336.1, SNAPC2, AC010336.2, KANK3, ENSG00000267986, ADAMTS10, ZNF121, ZNF561, ZNF561-AS1, ENSG00000266950, RDH8, ICAM5, ENSG00000167807, FDX2, RAVER1, AC114271.1, KRI1, ANGPTL8, ECSIT, STX10, IER2, DCAF15,
PALM3, C19orf67, RAB8A, C19orf44, CALR3, AC008764.5, AC008764.7, ENSG00000279977, MRPL34, HMGB3P29, AC010319.3, CCDC124, IL12RB1, FKBP8, TMEM59L, GDF1, CERS1, GATAD2A, ENSG00000240673, ZNF737, BNIP3P24, ZNF43, ENSG00000269837, ENSG00000266906, AC005580.1,
ZNF536, ENSG00000290058, ENSG00000267245, AC008738.3, AC008738.5, SCGB2B2, ENSG00000269811, ENSG00000279971, HPN, ENSG00000288731, ENSG00000289246, DMKN, LRFN3, CLIP3, ENSG00000280023, ZFP14, ENSG00000266973, AC092295.1, ZNF260, AC022148.2, ZFP30, HNRNPL, ENSG00000213926, IFNL4P1, SUPT5H,
RPS29P27, ENSG00000187534, PSMC4, MIR6796, SERTAD3, SERTAD3-AS1, RAB4B, AXL, AC243967.3, MIR6797, AC005392.1, ZNF575, ZNF235, ENSG00000279095, ENSG00000280087, ERCC1, ENSG00000279407, ENSG00000268879, LOC93429, HIF3A, ENSG00000269151, AP2S1, EHD2, SULT2A1, RASIP1,
NUCB1, SNRNP70, GFY, ALDH16A1, COX6CP7, BCL2L12, IRF3, PRMT1, AC008655.2, POLD1, KLK1, CTU1, ENSG00000267895, ENSG00000269681, CD33, SIGLECL1, FPR1, ZNF432, AC011468.5, ZNF766, ERVV-2, VN1R103P, MIR518F, MIR520B, LENG1,
LENG8-AS1, AC245128.3, RDH13, ZNF17, ZNF814, RNF225, ZNF584, ENSG00000232098, AC010907.2, LINC01810, LINC01824, LOC124905951, ENSG00000230515, LOC101929510, AC007463.1, ENSG00000289191, AC082651.4, AC092687.2, ROCK2, MIR3125, AC073062.1, NBAS, DDX1, ENSG00000214657, AC008164.1,
RN7SKP168, VSNL1, AC079148.1, AC106053.1, LOC101928196, LINC01808, ENSG00000213403, MATN3, ENSG00000271629, LOC107985792, ATAD2B, UBXN2A, MFSD2B, WDCP, OST4, EIF2B4, SNX17, NRBP1, ZNF512, ENSG00000259080, LOC124906143, AC074011.1, LOC100505774, LOC101929386, ENSG00000280154,
LCLAT1, CAPN14, MEMO1, SPAST, RN7SL602P, AC012593.1, AC079352.1, ENSG00000289545, PIRAT1, HNRNPLL, ENSG00000232518, LOC101929667, HNRNPA1P57, EML4-AS1, LRPPRC, ENSG00000288707, RN7SKP119, LOC105374593, AC008280.3, RTN4, AC010733.2, XPO1, FAM161A, RPL21P37, LOC105374769,
LGALSL, ENSG00000223935, ENSG00000260101, ENSG00000230525, AC023115.1, LINC02831, PNO1, DNAAF10, AC017083.1, PLEK, ENSG00000203395, C2orf42, PCYOX1, ADD2, FIGLA, CD207, TEX261, LOC105374796, ENSG00000258881, MCEE, MPHOSPH10, ZNF638, ENSG00000289327, DYSF, CYP26B1,
SFXN5, NOTO, LINC01291, LINC01293, LOC124906189, AC068616.1, RNA5SP98, LRRTM4, REG1A, ANKRD11P1, MTND5P27, MTND4P25, CAPG, SH2D6, SFTPB, CHMP3-AS1, MIR4435-1, LOC100419917, KRCC1, FABP1, ENSG00000224291, FOXI3, KCNIP3, AC012307.1, ARID5A,
COX5B, ENSG00000235734, CNGA3, AC092675.2, MGAT4A, ENSG00000269383, CHST10, LINC01849, AC007271.1, SLC9A4, SLC9A2, ENSG00000231723, ENSG00000256637, FHL2, AC018802.2, NCK2, AC108868.1, LIMS1-AS1, RANBP2, AC114776.1, MIR4435-2HG, AC093675.2, ENSG00000278962, IL1B, PAX8-AS1,
AC104653.2, ENSG00000235871, INSIG2, ENSG00000226856, LINC01956, C1QL2, STEAP3, SCTR, LINC01101, AC018866.1, RPS17P7, AC062020.1, CNTNAP5, CNTNAP5-DT, ENSG00000235491, MAP3K2, ENSG00000204399, ENSG00000227653, FAM168B, MTND2P18, ENSG00000284659, ENSG00000290902, RNU6-175P, LYPD1, SNORA40B,
LOC124900519, MTCO1P44, MTCYBP11, MTND6P11, MTCO2P5, AC079793.1, AC092652.2, ENSG00000229143, RIF1, CACNB4, AC079790.1, AC012501.2, KCNJ3, AC061961.1, LOC105373696, ENSG00000287048, ERMN, ACVR1, CCDC148-AS1, DAPL1, CD302, AC009961.4, ITGB6, LOC100131736, PSMD14-DT,
COBLL1, SCN2A, XIRP2, BBS5, ENSG00000251569, PPIG, LOC124900531, ENSG00000213160, ENSG00000227176, GAD1, ENSG00000228507, ENSG00000225205, SP9, ATP5MC3, LNPK, HOXD12, HOXD8, ENSG00000226363, MIR7704, MTX2, AC019080.5, AGPS-DT, IFT70B, PDE11A-AS1, UBE2E3,
PDE1A, FRZB, NCKAP1, MED28P3, ZC3H15, ITGAV, CALCRL, ENSG00000276828, MFSD6, AC005540.1, STAT1, ENSG00000230611, ENSG00000288582, CAVIN2, ENSG00000233766, RN7SL820P, MARS2, RNY4P34, NDUFB3, HYCC2, SCYL2P1, ENSG00000289294, ENSG00000227946, ADAM23, FAM237A,
AC008269.1, ENSG00000237892, AC007879.4, RPL9P14, C2orf80, AC007038.2, LANCL1, LINC01878, AC108066.1, ATIC, AC012513.1, MARCHF4, ENSG00000233143, LOC100533848, LOC124906119, ENSG00000224928, DNPEP, ENSG00000280323, STK11IP, LOC105373888, RPL23P5, ENSG00000226666, CCDC140, ENSG00000228670, WDFY1,
ENSG00000286239, RHBDD1, ENSG00000290086, COL4A4, COL4A3, DAW1, ENSG00000183514, AC009410.1, RPL7L1P10, ITM2C, ENSG00000235013, PSMD1, ARMC9, COPS7B, EFHD1, NGEF, LOC101928881, AC114812.2, ACKR3, MLPH, ENSG00000289261, AGXT, AC104841.1, RNA5SP122, ING5,
C20orf96, NRSN2, NRSN2-AS1, SNPH, ENSG00000226644, ENSG00000286022, AL121899.4, TGM3, RNU6-1019P, AL139350.1, ENSG00000233578, FERMT1, LAMP5, LAMP5-AS1, PAK5, ENSG00000289505, ENSG00000230990, AL161938.1, BTBD3, AL109838.1, SEL1L2, ENSG00000273998, BANF2, SNX5, MGME1,
PET117, EEF1A1P34, SCP2D1, RIN2, AL121761.1, NKX2-4, LOC105372558, ENSG00000233492, LOC105372564, LINC03125, GAPDHP53, ACSS1, PYGB, NINL, AL031673.1, BPIFB3, BPIFA1, MYH7B, GSS, PROCR, MMP24OS, GDF5, CEP250, MIR1289-1, RBM39,
ENSG00000289872, RNU4-40P, SCAND1, AL035420.2, EPB41L1, TGIF2, DLGAP4-AS1, DSN1, MROH8, RPN2, RPL7AP14, KIAA1755, SNORA60, SNORA71E, RALGAPB, RN7SL443P, HNF4A-AS1, MIR3646, ADA, KCNK15, LINC01260, PABPC1L, STK4, STK4-DT, KCNS1,
ENSG00000283142, LOC101929863, RBPJL, DBNDD2, AL031663.3, WFDC2, WFDC11, TNNC2, ACOT8, ZSWIM3, SLC13A3, GAPDHP54, MIR3616, ZMYND8, RNU6-563P, AL035106.1, SNAP23P1, ZNFX1, ZFAS1, SNORD12C, ENSG00000274760, ENSG00000277830, SLC9A8, UBE2V1, PEDS1-UBE2V1,
PEDS1, LINC01270, ENSG00000228663, AL391097.3, ZNF217, CYP24A1, AL109829.1, AL109806.2, LINC01718, AL365229.1, C20orf204, ENSG00000286155, RNU6-954P, ANKRD20A11P, ABCC13, SAMSN1-AS1, NRIP1, LINC02920, CXADR, ENSG00000279156, AL157359.2, ENSG00000233236, ENSG00000231136, AP001439.1, ADAMTS1,
AP001599.1, ENSG00000231236, ENSG00000232855, LOC124905067, LTN1, ENSG00000232118, KRTAP25-1, KRTAP23-1, TIAM1, TIAM1-AS1, ENSG00000230323, MIS18A, EPCIP, ENSG00000237945, RCAN1, AF015720.1, ENSG00000233818, CLDN14, AP000696.2, LOC101928398, ENSG00000289445, SH3BGR, B3GALT5, B3GALT5-AS1, ENSG00000280109,
AP006748.1, ENSG00000227702, ENSG00000288593, MTCYBP21, ADARB1, SSR4P1, MCM3AP, YBEY, S100B, ENSG00000253691, AC006946.2, AC007666.2, CRKL, LRRC74B, ENSG00000206145, ENSG00000290799, LOC107985532, ENSG00000249333, ENSG00000228161, ZNF280A, IGLV3-19, ENSG00000211676, ENSG00000211678, ZDHHC8BP, ZNF70,
SPECC1L, ENSG00000215464, SPECC1L-ADORA2A, ADORA2A-AS1, LOC124905092, AL022323.5, HPS4, SRRD, TFIP11, TFIP11-DT, MIAT, ENSG00000278404, ENSG00000231369, NF2, LIF-AS1, ENSG00000279699, SELENOM, EIF4ENIF1, AL096701.4, BPIFC, FBXO7, ENSG00000288777, MPST, MIR6820, LOC124905119,
MIEF1, SACK1F, ENSG00000289292, TEF, CENPM, NAGA, Z99716.2, NDUFA6, NDUFA6-DT, LINC01315, SERHL2, TTLL1, SAMM50, PHF21B, KIAA0930, AL031593.1, PIM3, SELENOO, TRABD-AS1, ENSG00000273272, ENSG00000289947, KLHDC7B, DNAJC19P4, ENSG00000287720, ENSG00000275981,
ENSG00000227110, IL17RE, FANCD2, ENSG00000291078, BRK1, HRH1, AC022001.2, ENSG00000224263, MKRN2OS, IQSEC1, CHCHD4, TMEM43, AC090946.1, DPH3, OXNAD1, AC090948.1, AC090948.3, TBC1D5, LOC105376975, ENSG00000214286, BALR6, MIR3135A, RNU6-822P, TOP2B, ENSG00000238225,
ENSG00000224237, NEK10, CMC1, RPL21P40, DYNC1LI1, LINC01811, RPL36AP17, ENSG00000230067, LINC02033, RNU6ATAC4P, AC011816.2, MLH1, EPM2AIP1, PLCD1, SLC22A14, AC092053.2, CSRNP1, ENSG00000287958, MOBP, MYRIP, ENSG00000291315, ENSG00000287415, RPL7AP83, ENSG00000285539, ZNF662,
C3orf86P, SACM1L, ENSG00000230530, CXCR6, ENSG00000288724, LRRC2, TMIE, MRPL57P3, SETD2, ENSG00000227398, SCAP, SMARCC1, RNU7-128P, NME6, SPINK8, ENSG00000228350, KLHDC8B, RBM15B, ALAS1, GLYCTK, RNU6ATAC16P, NEK4, ITIH4, CACNA2D3, ARHGEF3,
AC097358.2, DENND6A, DENND6A-DT, DNASE1L3, CFAP20DC-AS1, LOC124906379, THOC7, MAGI1-IT1, SLC25A26, AC114401.1, UBA3, UBE2Q2P9, SHQ1, PPP4R2, RNU2-28P, TMEM183AP5, RNU6-1129P, ENSG00000290819, OR5H2, CLDND1, CLDND1-AS1, GPR15, DCBLD2, SENP7, CBLB,
ENSG00000288848, ENSG00000244652, AC079382.2, ENSG00000242759, DUBR, ENSG00000239828, CIP2A, AC063923.2, ENSG00000244720, PHLDB2, TAGLN3, ENSG00000283669, LOC105374041, ATG3, CCDC80, LOLI1, ENSG00000288079, ZBTB20, AC026341.1, ENSG00000288896, ENSG00000242816, RPS26P21, TMEM39A, ENSG00000286584, PARLP1,
GSK3B, FSTL1, AC079841.2, EAF2, IQCB1, CD86, FAM162A, PARP14, ENSG00000240622, ITGB5, RNA5SP137, KLF15, LINC01471, ENSG00000282975, AC084035.1, RUVBL1, AL449214.1, MARK2P19, TMCC1, LOC124906340, ENSG00000250592, DNAJC13, BFSP2-AS1, ENSG00000214301, ENSG00000214289,
EPHB1, AC016931.1, SLC35G2, AC096992.2, FAIM, LINC01391, RBP2, AC016933.1, AC117383.1, ENSG00000241592, PLSCR4P1, ENSG00000243620, SELENOT, CLRN1, ENSG00000239265, MBNL1, MBNL1-AS1, AC026347.1, DHX36, LOC124906350, LOC105374171, PLCH1-AS1, SLC33A1, ENSG00000284952, LOC105374174,
AC104472.5, ENSG00000227709, KCNAB1-AS1, PPM1L, SPTSSB, ENSG00000241767, SLITRK3, ENSG00000239238, RNU2-20P, RPSAP33, GPR160, AC073288.2, MIR6828, EIF5A2, NAP1L5P1, NLGN1, ENSG00000231310, AC007953.1, LOC105374235, KCNMB3, RPL29P34, ACTL6A, ENSG00000213157, SOX2-OT, LINC01206,
AC012081.1, KLHL6, ABCC5-AS1, SENP2, EIF4A2, SNORD2, AC112907.3, LOC101929106, MASP1, LOC101929130, ENSG00000280270, AC068295.1, AC092941.1, AC092941.2, RNU6-1109P, ENSG00000238077, FGF12-AS3, ATP13A5, ENSG00000229155, ENSG00000224403, ATP13A3, AC046143.2, LSG1, XXYLT1-AS2, RN7SL36P,
ZDHHC1P1, FBXO45, WDR53, SENP5, ENSG00000289446, SDHAP4, FYTTD1, RUBCN, AC139887.1, FGFRL1, ENSG00000215367, SLBP, RNF4, RPL7AP29, MRFAP1L2, GRPEL1, ACOX3, TRMT44, AC073648.7, LOC105369250, CLNK, ENSG00000287778, LINC02360, ENSG00000250634, AC006296.1,
CPEB2, CPEB2-DT, CD38, ENSG00000283219, DCAF16, ENSG00000286046, GBA3, PPARGC1A, ENSG00000242640, MTCO3P44, MTND3P5, AC092436.3, SMIM20, LOC124900179, AC024132.1, AC104071.1, LOC105374409, AC021860.1, KLB, UBE2K, AC095057.2, RPL37P14, AC105389.1, ENSG00000285454, ATP8A1,
ATP10D, ENSG00000286294, NFXL1, SLAIN2, LRRC66, ENSG00000250815, CHIC2, ENSG00000287534, LINC02260, AC110611.1, EXOC1-AS1, ENSG00000289308, RNU6-191P, ENSG00000250656, ENSG00000251529, LOC100289568, SULT1D1P, RUFY3, AC009570.1, GC, AFM, CXCL8, CXCL6, AC098825.1, FAM47E,
FAM47E-STBD1, ENSG00000289443, CCNG2, FRAS1, PRDM8, PRDM8-AS1, TMEM150C, SEC31A, THAP9, THAP9-AS1, PLAC8, RMP24P1, GPAT3, AC104063.1, SLC10A6, AFF1, C4orf36, MEPE, AC131944.1, LOC124900731, HERC6, RN7SKP244, BMPR1B, ENSG00000260641, ENSG00000251437,
ADH1B, DDIT4L, DDIT4L-AS1, ENSG00000251636, BANK1, SLC9B2, AC096577.1, ARHGEF38, LOC101929577, HADH, NEUROG2-AS1, NEUROG2, MIR367, RN7SL184P, CAMK2D, MIR577, ENSG00000230671, METTL14, METTL14-DT, LINC01365, AC053545.1, FGF2, LINC02516, AC093772.2, AC093591.2,
LOC101927259, AC078850.2, ENSG00000250191, LOC105377438, AC093766.1, RAB33B, RAB33B-AS1, ENSG00000290022, MAML3, CLGN, ELMOD2, TBC1D9-AS1, NOAZFP, MIR3139, GYPE, ENSG00000249741, GYPB, GYPA, KRT18P51, OTUD4, ENSG00000240992, MIR7849, ENSG00000279016, SNORD73A, ENSG00000251249,
AC097375.5, AC097375.4, RN7SL446P, TMEM154, FGG, ENSG00000250398, LOC105377503, MTND1P22, GLRB, AC021134.1, NPY5R, KLHL2, TMEM192, LINC01179, RNA5SP170, AC097487.1, ENSG00000289249, NEK1, LINC02275, ENSG00000249943, RPL5P11, HAND2-AS1, RPL19P8, LOC124900818, NDUFB5P1,
ENSG00000251433, AC108142.1, TRAPPC11, RWDD4, STOX2, ENSG00000271538, SNX25, CFAP97, LTO1P1, TRIML1, ENSG00000250666, ENSG00000248925, PDCD6, PDCD6-AHRR, LINC02982, LSINCT5, ENSG00000289075, AC025773.1, ENSG00000279125, ENSG00000278877, ENSG00000280449, TRIO, ENSG00000286970, LOC646012, AC026785.3,
CDH18, ENSG00000287471, ENSG00000250984, ENSG00000250118, AC022447.6, LOC124900957, ENSG00000290548, IL7R, SKP2, LMBRD2, NIPBL-DT, CPLANE1, ENSG00000248461, LOC124901186, EGFLAM-AS5, LIFR, FYB1, OXCT1, ENSG00000248668, GHR, CCDC152, ENSG00000250711, AC025171.5, ENSG00000177738, AC022433.1,
ENSG00000279470, LINC02118, PELO, ITGA1, FST, SNX18, AC034238.3, IL6ST, IL6ST-DT, RNA5SP185, AC008391.1, LNCBRM, AC106822.1, AC008786.1, LINC02101, LINC02057, LOC105378998, RN7SKP157, RPL35AP14, ENSG00000217416, SLC30A5, RNU6-658P, NSA2, GFM2, LOC124900209,
AC116337.4, POLK, ENSG00000251605, BHMT, TENT2, THBS4, ENSG00000248794, ENSG00000205464, AC008885.2, VCAN-AS1, AC114928.1, CCNH, ENSG00000289462, ENSG00000245526, AC008525.2, ADGRV1, AC123595.1, LUCAT1, ENSG00000249776, AC026780.2, ARB2A, ARB2A-DT, ENSG00000225165, GLRX, MIR583,
ENSG00000289337, LNPEP, ENSG00000250331, MRPS35P2, AC008948.1, PDZPH1P, AC008871.1, PJA2, ENSG00000271849, TSLP, STARD4, HMGB3P16, ENSG00000290027, LINC02200, AC094104.1, FEM1C, ENSG00000250891, ENSG00000250678, PRDM6, PRDM6-AS1, ENSG00000250602, CTXN3, ENSG00000248799, AC008588.1, ENSG00000290020,
CDC42SE2, MEIKIN, CSF2, SLC22A4, MIR3936, ENSG00000230612, LEAP2, AFF4, AFF4-DT, ENSG00000288758, AC008406.1, SMAD5-AS1, AC106791.2, ENSG00000287067, KDM3B, REEP2, DNAJC18, ENSG00000286403, UBE2D2, PCDHA12, ENSG00000278915, PCDHB4, PCDH1, NR3C1, ENSG00000285605,
LARS1, RBM27, RBM27-POU4F3, PPP2R2B, STK32A, ENSG00000250343, JAKMIP2-AS1, ENSG00000288774, ENSG00000247199, CSNK1A1, SLC26A2, IRGM, CCDC69, SLC36A3, LOC100420127, CLMAT3, RPL36AP20, MFAP3, FAM114A2, AC026688.2, LOC100128833, FAXDC2, MRPL22, SGCD, ENSG00000270560,
TIMD4, CYFIP2, ENSG00000244331, AC025437.3, AC008703.1, ENSG00000118990, ENSG00000250114, MAT2B, ENSG00000253236, RNU6-209P, ENSG00000229119, TENM2, AC008708.1, ENSG00000279739, ENSG00000248222, ENSG00000289702, C5orf58, LOC101928093, ENSG00000290019, SNORA74B, BNIP1, ENSG00000253172, NKX2-5, AC008663.1, ENSG00000253428,
ENSG00000270839, HRH2, FAF2, ENSG00000279821, HMGB3P22, MRNIP, MRNIP-DT, ENSG00000231228, AC008443.9, LINC01600, LINC02521, WRNIP1, MIR4645, SERPINB6, PSMG4, TGILR, AL138831.2, ENSG00000288904, KU-MEL-3, FARS2, LYRM4, FARS2-AS1, ENSG00000219375, ENSG00000230570, TFAP2A-AS2,
ENSG00000229401, ERVFRD-1, AL139807.1, RN7SKP293, LINC02530, LOC100130357, AL008729.2, CD83, ENSG00000271888, ENSG00000217078, DEK, ENSG00000289097, RPL21P61, ENSG00000235743, ENSG00000220748, KIAA0319, H3C2, H1-2, H2BC5, ENSG00000289117, ENSG00000291338, H3C4, H2AC9P, H4C6, BTN3A3,
GUSBP2, ENSG00000287966, VN1R12P, VN1R13P, H2BC11, PRSS16, AL009179.3, LOC100131289, PGBD1, ZSCAN12, SCAND3, SCAND3-AS1, ENSG00000287279, ENSG00000235559, ENSG00000224157, OR2J3, ENSG00000290479, OR10C1, ENSG00000224486, LINC02569, SFTA2, ENSG00000233529, MICA-AS1, NFKBIL1, ATP6V1G2,
AIF1, ABHD16A, LSM2, SNORD48, SNHG32, ATF6B, MIR6721, RNF5, PBX2, GPSM3, TAP1, PSMB9, AL645941.1, ZBTB22, ZBTB9, ENSG00000274259, SNRPC, TAF11, ANKS1A, LOC124901310, AL033519.5, FKBP5, CLPS, LHFPL5, PNPLA1,
BNIP5, CPNE5, ENSG00000226976, ENSG00000204110, ENSG00000229559, GLP1R, KCNK5, DAAM2-AS1, TUBBP9, LRFN2, APOBEC2, FRS3, AL035587.3, CUL9, RSPH9, MRPS18A, EXOSC8P1, LINC01512, SCIRT, AARS2, MIR4642, ENSG00000164393, RHAG, AL135908.1, TFAP2B,
ENSG00000230204, EFHC1, TRAM2, TRAM2-AS1, ENSG00000216775, LOC730101, ENSG00000288014, GCLC, LRRC1-DT, HCRTR2, DST, ENSG00000231441, BEND6, KHDRBS2, ADGRB3, LMBRD1, COL19A1, LOC105377848, FAM135A, LOC124901508, KHDC1, KHDC1-AS1, ENSG00000243501, SLC17A5, SENP6,
AL591030.1, LOC105377862, HTR1B, LOC100419073, HMGN3-AS1, ENSG00000279659, AL359693.1, LINC02542, IBTK, ENSG00000230852, TBX18, NT5E, ENSG00000217776, ZNF292, LOC124901355, C6orf163, SLC35A1, AKIRIN2, CNR1, LOC124901358, ENSG00000280277, ENSG00000289931, RN7SL336P, MDN1, FUT9,
USP45, LOC105377918, PREP, ENSG00000284999, U4, LINC02532, RNU6-437P, OSTM1, NR2E1, SNX3, ENSG00000286562, Z95118.2, ATP5MFP2, RPL7P28, WASF1, CDC40, ENSG00000217041, SLC60A2-DT, ENSG00000218676, FYN, LINC02527, LINC02541, ENSG00000228624, ENSG00000219619, FRK,
ENSG00000244158, ENSG00000234117, LOC124901391, AL512283.1, RN7SL564P, SMPDL3A, ENSG00000287731, RSPO3, ARHGAP18, ARG1, RPL21P67, OR2A4, AL355881.1, ENSG00000220378, AL121970.1, BCLAF1, LOC124901408, MAP3K5-AS1, OLIG3, ENSG00000237499, ENSG00000218499, LOC124900217, CITED2, FILNC1, ENSG00000287820,
ENSG00000286452, ADGRG6, LOC153910, ENSG00000229017, PHACTR2, ENSG00000216811, STXBP5, SAMD5, RNU7-3P, CCT7P1, PLEKHG1, RMND1, SYNE1-AS1, MYCT1, LINC02840, AL080276.2, CNKSR3, LOC101928868, ENSG00000288520, AL355297.3, ENSG00000288910, AL391863.2, LOC102724087, ENSG00000286805, AL136225.1,
RNU6-730P, WDR27, C6orf120, ENSG00000285733, AL049612.1, FAM120B, DLL1, DNAAF5, IQCE, ENSG00000288792, AC024028.1, AC092171.4, ENSG00000243531, RPA3, UMAD1, ENSG00000283549, ENSG00000234356, ENSG00000271253, RPL36AP29, MIR1302-6, LOC101927769, ENSG00000290069, STEAP1B-AS1, IL6-AS1, SNHG26,
STK31, LINC03007, SNX10, HOXA2, CHN2, NOD1, AC005154.3, ENSG00000281039, GARS1, SNX2P2, AVL9, BBS9, LOC124901612, NPSR1-AS1, LOC124901617, AC083864.1, ELMO1, TRGV10, ENSG00000289366, TRGV9, MPLKIP, SUGCT, ENSG00000229497, RPL32P18, NPC1L1,
SNORA9, ENSG00000224547, LINC03210, LINC03211, UPP1, ENSG00000285536, AC091730.1, COBL, AC005999.1, AC006459.1, FKBP9P1, ZNF273, ENSG00000230295, RPL31P38, RNA5SP232, MIR4650-2, BCL7B, ABHD11, ENSG00000235090, ENSG00000280388, ENSG00000213549, FGL2, MAGI2-AS3, CACNA2D1, ENSG00000228711,
LINC03017, ENSG00000231956, SRI, AC003991.1, STEAP4, ZNF804B, AC002064.1, CDK14, CHCHD4P1, AC007566.1, AC000065.1, CDK6, CDK6-AS1, SAMD9L, ENSG00000279067, RNU6-532P, ENSG00000274709, ASNS, ENSG00000284707, ZNF789, CYP3A51P, ENSG00000273407, CYP3A4, CYP3A137P, LRCH4,
FIS1, CUX1, AC005072.1, PSMC2, ENSG00000235354, RINT1, CDHR3, SYPL1, NAMPT-AS1, AC004917.1, RNA5SP236, LOC124901861, DNAJB9, THAP5, AC073071.1, RNA5SP237, TMEM168, MDFIC, ENSG00000231210, AC002465.2, AC003084.1, TSPAN12, ENSG00000213310, SLC13A1, ASB15-AS1,
LMOD2, SND1-IT1, PRRT4, GARIN1B, CALU, FLNC, KCP, ENSG00000241573, AHCYL2, ENSG00000286722, NRF1, AC078846.1, UBE2H, ENSG00000244036, ZC3HC1, AC007938.3, COPG2, AC234644.2, MKLN1, PODXL, LRGUK, NUP205, AKR1D1, TRIM24, KDM7A,
KDM7A-DT, NDUFB2, NDUFB2-AS1, ENSG00000242736, TRBV6-4, TRBJ1-6, ENSG00000239293, OR2F2, OR2A7, AC006974.1, AC006974.2, ENSG00000270200, ZNF767P, KRABD3, KCNH2, SLC4A2, LOC128092247, AGAP3, ENSG00000272661, GALNTL5, AC074257.1, AC006348.1, ENSG00000283339, ENSG00000218672, AC083964.1,
AC026950.2, AF067845.5, CLN8-AS1, AC087369.2, LOC105377797, AF287957.1, AGPAT5, ENSG00000249898, MIR4659B, GS1-24F4.2, XKR5, ENSG00000233531, DEFA5, LINC00681, C8orf48, LOC102725080, RNA5SP256, ASAH1, ENSG00000270255, RNU6-892P, LINC03023, XPO7, BMP1, AC037441.2, TNFRSF10B-AS1,
ENTPD4, ENSG00000253390, LOC105379327, SLC25A37, RNU4-71P, ENSG00000254002, KCTD9, CDCA2, PPP2R2A, CLU, MIR6843, RNU6-1276P, AC021678.2, AC108449.1, ENSG00000280147, AC044849.1, AC090820.2, RBPMS-AS1, UBXN8, MTND2P32, MTND1P6, AC067838.1, AF279873.3, ENSG00000232024, UNC5D,
LOC124902062, RNA5SP264, EIF4EBP1, STAR, LINC03042, ADAM9, ENSG00000254067, RPL7AP80, ENSG00000254287, ENSG00000253665, ENSG00000289853, AC104393.1, AC103843.1, HGSNAT, ENSG00000215177, RNU6-665P, MCM4, PRKDC, LINC02947, AC113145.1, AC064807.2, AC064807.3, OPRK1, AC113194.1, TCEA1,
LOC105375840, SBF1P1, SDCBP, LOC124900267, AC087664.1, ENSG00000253879, AC068389.1, ENSG00000253711, ENSG00000254120, LINC01289, AC100814.1, MYBL1, CSPP1, COPS5, AC022874.1, C8orf34, RNU7-102P, ENSG00000254557, ENSG00000253721, ENSG00000250979, RDH10, PKIA-AS1, ZC2HC1A, ENSG00000286675, LOC101927040,
ENSG00000237264, ENSG00000253374, ENSG00000290914, ZFAND1, LOC101927141, RNU6-1040P, E2F5, ENSG00000260493, RBIS, ATP6V0D2, WWP1, ENSG00000253553, DECR1, C8orf88, AC087439.2, RN7SKP231, CIBAR1, AC084346.1, ENSG00000253429, INTS8, AP003117.2, MTDH, RPL30, ENSG00000288752, AP003467.1,
RNF19A, MIR7705, ZNNT1, LINC02845, LOC101927245, ENSG00000250684, AC025370.1, ENSG00000275905, LOC124902096, LINC01608, LINC01609, DSCC1, HAS2-AS1, ENSG00000253819, AC016405.2, LOC124902013, C8orf76, ENSG00000253227, TYW2, SQLE-DT, RN7SL329P, PCAT2, ENSG00000271509, ENSG00000278324, LINC02912,
ENSG00000254275, MIR3686, ENSG00000253720, ENSG00000289906, RNU1-35P, TSNARE1, LY6S-AS1, NAPRT, ENSG00000279605, ADCK5, ZNF16, ZNF252P-AS1, ZNF252P, ENSG00000255000, LOC124902108, AL161725.2, DMRT1, ENSG00000236199, KCNV2, GLIS3, ENSG00000228322, SPATA6L, MTCO1P11, ERMP1, RANBP6,
UHRF2, AL596451.1, ENSG00000230365, MPDZ, ENSG00000288556, ENSG00000288876, ENSG00000289969, ENSG00000237137, SNAPC3, AL450003.1, ENSG00000233551, AL442638.1, ADAMTSL1, C11orf98P1, RPL7AP48, FOCAD-AS1, HACD4, KLHL9, MIR31, AL359922.2, CDKN2B-AS1, ENSG00000284418, IZUMO3, AL353811.1, TUSC1,
LINC01241, IFT74, IFT74-AS1, ENSG00000225347, RIGI, TZMP1, APTX, SUGT1P1, PRSS3, SNORD121B, UBAP2, RN7SKP114, SIGMAR1, ENSG00000279489, LOC100420114, UNC13B, ATP8B5P, ENSG00000287287, CD72, ENSG00000215283, ENSG00000250850, FBXO10, SLC25A51, PGM5P2, PABIR1,
APBA1, TRPM3, CEMIP2, ZFAND5, ENSG00000270954, GCNT1, PCA3, AL162726.1, SLC28A3, ENSG00000289214, AL161447.2, LINC02872, ENSG00000288903, FBP2P1, S1PR3, ROR2, SLC35D2-HSD17B3, ENSG00000227257, CTSV, ENSG00000254633, ENSG00000234709, RN7SL75P, PLPPR1, BAAT, TMEM246-AS1,
SMC2, OR13C1P, CT70, SLC44A1, AL732323.1, AL451140.1, MIR8081, ENSG00000234323, AL512649.2, ENSG00000223615, RAD23B, ENSG00000236005, RPS15AP27, ENSG00000169253, DNAJC25, DNAJC25-GNG10, LRRC37A5P, ZFP37, RGS3, ZNF618, ATP6V1G1, LOC101928748, TRIM32, ASTN2, ENSG00000235201,
PHF19, DAB2IP, LHX6, PDCL, SNORD90, GPR21, MIR7150, LHX2-AS1, HSPA5, HSPA5-DT, PTRH1, SH2D3C, DPM2, EEIG1, CIZ1, ODF2, AL391056.2, LCN9, CLIC3, TPRN, TOR4A, DPH7, MT-TT, MT-TP, CD99P1,
MIR6089, LINC03112, ARSL, RN7SL578P, RNU6-114P, MTCYBP12, MTND6P12, MIR651, FAM9B, HMGN1P33, ENSG00000289959, LINC02154, PIGA, PIR, CA5BP1, RNU5F-7P, ENSG00000226536, ENSG00000225066, CDKL5, PPEF1, PPEF1-AS1, PRDX4, PCYT1B, ENSG00000228464, MAGEB3,
DMD, ENSG00000225384, LOC100420325, OTC, ENSG00000233007, MID1IP1, ENSG00000289127, MIR3937, DDX3X, ENSG00000226048, USP11, ZNF630, AC244636.3, ENSG00000227302, WAS, GATA1, SLC35A2, AC232271.2, USP27X-DT, USP27X, MIR532, MIR188, ENSG00000270497, KDM5C, WNK3,
ITIH6, MAGEH1, MIR4536-2, MIR4536-1, PSMA5P1, MTND2P25, MTND1P31, SPIN4, ZC3H12B, ZC4H2, EDA2R, AR, ENSG00000235382, RNA5SP507, ARR3, XIST, RLIM, PGK1, ATP7A, ENSG00000248503, TAF9B, P2RY10, RNU6-493P, RPS6KA6, APOOL,
MIR361, DACH2, RPL7P55, RN7SL74P, ENSG00000271322, ENSG00000252296, NOX1, BTK, RPL36A, RPL36A-HNRNPH2, GLA, ARMCX5, ARMCX5-GPRASP2, TCEAL9, RAB40A, MORF4L2, ENSG00000231154, SLC25A53, NUP62CL, MID2, ENSG00000225728, VSIG1, COL4A6, ENSG00000237319, ACSL4,
ENSG00000289365, SNORD96B, RTL9, TRPC5OS, ENSG00000289287, LOC124900493, PHF5AP4, ENSG00000250995, LINC03098, UBE2A, ENSG00000280142, ENSG00000287776, ENSG00000280223, AIFM1, AL139234.1, FHL1, RPL7P56, RBMX, GPR101, MTND2P39, SLITRK4, ENSG00000270709, ENSG00000226388, L29074.1, MAMLD1,
RNA5SP525, ENSG00000232725, FLNA, FAM3A, RNU6-1334P, ZFY, GPR143YP, DDX3Y, DPPA2P1, TMSB4Y, ENSG00000290853, ENSG00000241859, ZNF839P1, EIF1AY, TTTY10
